microRNA set: Spemann organizer formation (GO:0060061)
Species: Homo sapiens
Database: miEAA, GO Annotations indirect mature

microRNAs (58):
hsa-miR-374b-5p, hsa-miR-22-3p, hsa-miR-656-3p, hsa-miR-374a-5p, hsa-miR-149-3p, hsa-miR-1277-5p, hsa-miR-526b-5p, hsa-miR-23a-3p, hsa-let-7f-1-3p, hsa-miR-24-3p, hsa-miR-6864-3p, hsa-let-7e-5p, hsa-miR-3611, hsa-let-7a-3p, hsa-miR-7-2-3p, hsa-miR-152-3p, hsa-miR-5011-5p, hsa-miR-518a-5p, hsa-miR-7159-5p, hsa-miR-527, hsa-miR-548aw, hsa-miR-8055, hsa-miR-148b-3p, hsa-miR-595, hsa-miR-6867-5p,
hsa-miR-122-5p, hsa-miR-520g-3p, hsa-miR-873-3p, hsa-miR-5692b, hsa-miR-7-1-3p, hsa-miR-3924, hsa-miR-98-3p, hsa-miR-6818-5p, hsa-miR-4670-3p, hsa-miR-148a-3p, hsa-miR-34a-5p, hsa-miR-574-5p, hsa-miR-29c-3p, hsa-miR-3672, hsa-miR-520h, hsa-miR-3065-5p, hsa-miR-369-3p, hsa-miR-505-3p, hsa-miR-216b-5p, hsa-miR-26b-5p, hsa-miR-190a-3p, hsa-miR-4666a-3p, hsa-miR-300, hsa-miR-4693-3p, hsa-miR-200b-3p,
hsa-miR-139-5p, hsa-miR-515-5p, hsa-let-7b-3p, hsa-miR-149-5p, hsa-miR-410-3p, hsa-let-7a-5p, hsa-miR-5692c, hsa-miR-381-3p
